ZNF219 (zinc finger protein 219)
Homo sapiens, ChEA3 tissue library, prostate

Content: genes co-expressed with the factor in samples of this tissue

Co-expressed genes (300):
ARHGAP23, TRIP10, RARG, MINK1, XXBAC-BPG246D15.9, NIBAN2, CGB7, CAPN1, PLCD3, SH3BP1, NECTIN1, REXO1, FBXL19, INF2, TRIM29, PPP1R13L, NTN1, EPS8L2, MICALL1, AMOTL2, GPC1, DEDD2, ERF, PROSER2, MIER2,
TNFAIP2, HGS, TRIP6, IER5, FSTL3, PLEKHF1, TBC1D2, GRB7, LRRC8A, SFN, FRMD8, RAPGEFL1, TMEM259, CYBA, CARD10, TRPV4, SSH3, DAB2IP, PML, CIC, CEBPB, MVP, THOC6, B4GALNT3, ZNF574,
GLIS2, CTB-60B18.22, RELB, PLD2, NAB2, TJP2, FZR1, MED25, INPP5E, MISP, PRSS22, MSLN, PPL, ARL4D, TRIM8, BCAR1, MDFI, HAPLN3, CNN2, HLA-H, TRIM47, A4GALT, TINAGL1, EHD2, OGFR,
MTSS2, MAPKBP1, VSIR, TICAM1, RP11-1166P10.1, KRT19P1, MAPK7, SLX1B, NTF4, SLC16A5, PITPNM1, BCL9L, TRAF7, AMN, IFFO2, CD82, HCG4P7, CDC42EP4, CBLC, ARRDC2, GNA15, LY6E, RAB34, LZTS2, TOR4A,
HCG4B, AJUBA, TRADD, DCAF15, PRX, POLG, EDC4, DUOXA1, NFKB2, FOXE1, APBA3, TCIRG1, KCND1, UNC93B1, TAP1, UBALD2, LSR, NELFB, GTF3C5, SDC4, DAPK3, RASSF7, ACTN4, LMF2, PNPLA2,
NGFR, TEPSIN, STRN4, TTC7A, SLC75A1, LOC440461, DUOX1, ANKRD9, RAPGEF1, RELA, DTX2, ST6GALNAC2, PI4K2A, PGAP4, SLC25A28, ARHGEF18, AXIN1, GAS6, RNF126, TRAF2, TNIP1, SETD1A, CMIP, B3GNT8, CARD11,
KRT17P2, AGPAT2, SACK1G, ALS2CL, ZNF488, LPCAT4, PRKD2, DDR1, CDK18, MED15, RP11-432N13.2, PAK6, RIPK4, ADCY3, TYMP, CAVIN1, ZDHHC8, TMEM102, GIPC1, DBNDD2, STARD3, SLC39A13, ZNF579, TMEM256-PLSCR3, KRT17P1,
NDOR1, CLASRP, PIM3, RUSC2, S1PR5, GMEB2, KMT5C, POLRMT, RAB11FIP5, CDH3, MIGA2, BBLN, TPST2, TUBB6, SLC66A2, PPP1R37, CAPN15, ITPR3, RHBDF2, CHMP1A, SIRPA, UBTD1, ASS1, GALNT14, SEMA4B,
ZNF750, NXN, LMTK3, CARD19, SBF1, CCDC120, SCNN1A, DTX4, PLEKHG6, LAMA5, CSNK1G2, PIM1, TNFRSF1A, LRP10, EFNB1, MROH6, NTN4, SRC, INAFM1, PPP1R18, PSMB10, KRT15, IER2, SLC12A4, SNX33,
ZFP36L1, TP53I13, EML3, ADAM8, IL4R, ARAP1, ATG2A, LPAR5, PDLIM1, TBC1D10B, STK11, HR, PXDC1, HDAC5, SH3GL1, PPARD, LEMD2, NOC4L, LIMK2, RCE1, ELF4, PLEKHG3, TAP2, XAB2, EVPL,
ZDHHC7, THSD1, HIC2, MMP14, TFE3, PRICKLE3, GIT1, BBC3, TPCN1, SLC4A11, BAX, CIZ1, GSTP1, CDC42EP1, CACTIN, MAP1S, HCG4P11, SDC1, CDKN2A, KLF13, SCAF1, CASKIN2, FOXN1, FLII, PDLIM4,
TBL3, FBRS, BAHD1, TEAD3, MED24, HCG4P3, PPP1R26, DHX34, CEP170B, PDXK, PPP6R1, ATXN7L3, FBXW5, SLX1A, CTDSP2, IL15RA, SBNO2, ADAMTS7, GJB3, SIX5, TLE5, DLL1, LLGL1, RAVER1, E2F4
